HuGE Navigator Gene-Phenotype Associations
Organism: Homo sapiens
Source: Harmonizome
Gene-phenotype associations extracted from published GWAS by automated text-mining

MC4R (Hypotrichosis; A hair disease that is characterized by sparse hair on the scalp resulting from abnormal hair follicle development and has_material_basis in mutations in proteins involved in hair growth, division or proliferation of cells within hair follicles. (Human Disease Ontology, DOID_4535))
HTR2C, IFNG, OGG1, TSC1, TSC2 (Tuberous Sclerosis; OMIM mapping confirmed by DO. [LS]. (Human Disease Ontology, DOID_13515))
CDKN1B, TGFB1, TP53 (Cicatrix, Hypertrophic)
F5, SERPINE1 (Colitis, Ischemic)
G6PD, UGT1A1 (Anemia, Hemolytic, Congenital Nonspherocytic)
FAS, SH2D1A, TNFRSF6B, UNC13D (Autoimmune Lymphoproliferative Syndrome; A hypersensitivity reaction type IV disease that is an inherited disorder in which the body cannot properly regulate the number of immune system cells (lymphocytes). It is characterized by the production of an abnormally large number of lymphocytes. Accumulation of excess lymphocytes results in enlargement of the lymph nodes, the liver, and the spleen. (Human Disease Ontology, DOID_6688))
MMP1, MMP8 (Posterior Tibial Tendon Dysfunction)
NF1 (Optic Nerve Glioma)
POLG (Diffuse Cerebral Sclerosis of Schilder)
AGT, ERBB3, ERBB4, MMP9, NRG1, VEGFA (Ventricular Outflow Obstruction)
F2, F5, GPX3, JAK2, MTHFR (Sinus Thrombosis, Intracranial)
HLA-A, HLA-B, HLA-C, HLA-DQB1, HLA-DRB1 (Complex Regional Pain Syndromes)
MC5R (Sebaceous Gland Diseases)
MED12 (Smooth Muscle Tumor)
MMP13, MMP14, MMP2, MMP3, MMP9, TIMP2 (Dental Pulp Necrosis)
F2, F5 (Embolism, Paradoxical)
ADRB2, COMT (Neck Pain)
AQP4, EGR2, EIF2B5, GPM6B, HLA-DRB1, PLP1 (Hereditary Central Nervous System Demyelinating Diseases)
GNAS (Fibrous Dysplasia of Bone; An autosomal dominant disease that involves skin pigmentation, bone and hormonal problems along with premature puberty. It is caused by mutations in the GNAS1 gene. (Human Disease Ontology, DOID_1858))
ACE, BDKRB1, BDKRB2, MBL2, SERPING1 (Angioedemas, Hereditary)
DAZ1 (Genetic Diseases, Y-Linked)
GBE1 (Glycogen Storage Disease; A glycogen metabolism disorder that has_material_basis_in enzymes deficiencies necessary in the processing of glycogen synthesis or breakdown within muscles, liver, and other cell types. (Human Disease Ontology, DOID_2747))
TLR4 (Fractures, Closed)
BDNF, CRHR1, FKBP5, SLC6A4 (Adjustment Disorders)
IL4, TNFRSF14 (Clostridium Infections)
CYP2C19 (Gingival Hypertrophy)
EDNRB, PRSS1, RET, SPINK1 (Digestive System Abnormalities; any structural anomaly of the system dedicated to the mechanical, chemical, and enzymatic processing of food (Mammalian Phenotype Ontology, MP_0000462))
COL12A1, COL3A1, COL5A1, COL6A1 (Muscle Cramp)
MDM2 (Leukemia, Experimental)
TLR2 (Arthritis, Infectious)
